microRNA set: PDK3
Species: Homo sapiens
Database: miEAA, NPInter mature

microRNAs (49):
hsa-miR-335-3p, hsa-miR-520c-3p, hsa-miR-20b-3p, hsa-miR-4253, hsa-miR-136-3p, hsa-miR-525-3p, hsa-miR-302c-3p, hsa-miR-1915-3p, hsa-miR-3153, hsa-miR-4298, hsa-miR-524-3p, hsa-miR-372-3p, hsa-miR-1207-3p, hsa-miR-373-3p, hsa-miR-520b-3p, hsa-miR-658, hsa-miR-302e, hsa-miR-1270, hsa-miR-326, hsa-miR-760, hsa-miR-410-3p, hsa-miR-20a-3p, hsa-miR-526b-3p, hsa-miR-378c, hsa-miR-106a-3p,
hsa-miR-375-3p, hsa-miR-106b-3p, hsa-miR-216a-3p, hsa-miR-3169, hsa-miR-1299, hsa-miR-3122, hsa-miR-519d-3p, hsa-miR-520d-3p, hsa-miR-17-3p, hsa-miR-564, hsa-miR-302d-3p, hsa-miR-330-3p, hsa-miR-101-3p, hsa-miR-520a-3p, hsa-miR-302a-3p, hsa-miR-513b-5p, hsa-miR-93-3p, hsa-miR-641, hsa-miR-588, hsa-miR-520e-3p, hsa-miR-1302, hsa-miR-302b-3p, hsa-miR-520f-3p, hsa-miR-3127-5p
